Organism: Homo sapiens
Source: Gene Ontology annotations
Aspect: cellular component
Evidence codes: IPI physical interaction

Genes annotated directly (6):
- CEP152 (centrosomal protein 152): part of, IPI PMID:24997597
- CPAP (centrosome assembly and centriole elongation protein): part of, IPI PMID:22020124
- CEP192 (centrosomal protein 192): part of, IPI PMID:24997597
- PLK4 (polo like kinase 4): part of, IPI PMID:24997597
- SASS6 (SAS-6 centriolar assembly protein): part of, IPI PMID:22020124
- STIL (STIL centriolar assembly protein): part of, IPI PMID:22020124

GO term: procentriole replication complex
A protein complex that acts as a chaperone or scaffold for centriolar proteins during the maturation of the procentriole. Some of its members may become integrated into the growing centriole. Examples are the CPAP(CENPJ)-STIL complex, CEP192-PLK4 complex or CEP152-PLK4 complex in vertebrates.
Identifier: GO:0120099
Parent terms: is a protein-containing complex; part of cytoplasm
